# RSRC1

Organism: Homo sapiens
Source: Enrichr library BioPlex 2017
Set type: proteins that physically interact with the named protein or belong to its complex
Resource: http://bioplex.hms.harvard.edu/

Genes (14):
- CFAP20 (cilia and flagella associated protein 20)
- CSNK2A1 (casein kinase 2 alpha 1)
- CSNK2A2 (casein kinase 2 alpha 2)
- DDX23 (DEAD-box helicase 23)
- HDAC11 (histone deacetylase 11)
- JMJD6 (jumonji domain containing 6, arginine demethylase and lysine hydroxylase)
- NCBP3 (nuclear cap binding subunit 3)
- PAXBP1 (PAX3 and PAX7 binding protein 1)
- SNRNP40 (small nuclear ribonucleoprotein U5 subunit 40)
- SNRPE (small nuclear ribonucleoprotein polypeptide E)
- SNRPF (small nuclear ribonucleoprotein polypeptide F)
- SNRPG (small nuclear ribonucleoprotein polypeptide G)
- TFIP11 (tuftelin interacting protein 11)
- TSSC4 (tumor suppressing subtransferable candidate 4)
